# positive regulation of mast cell chemotaxis

Organism: Danio rerio
Source: Gene Ontology annotations
Aspect: biological process
Evidence codes: IBA biological aspect of ancestor

Any process that increases the rate, frequency or extent of mast cell chemotaxis. Mast cell chemotaxis is the movement of a mast cell in response to an external stimulus.

Genes annotated directly (1):
- vegfaa (vascular endothelial growth factor Aa): involved in, IBA

Identifier: GO:0060754
Parent terms: is a positive regulation of leukocyte chemotaxis; is a regulation of mast cell chemotaxis
Regulates: positively regulates mast cell chemotaxis
